# BIOCARTA_ALTERNATIVE_PATHWAY

Organism: Homo sapiens
Source: MSigDB 2026.2.Hs, BioCarta pathways

Alternative Complement Pathway

Members (9):
CFD, C7, C6, C3, C5, C9, CFB, CFP, C8A
